Organism: Homo sapiens
Source: DSigDB
Evidence: PubChem bioassay activity

Targets (6):
- NR3C1 (nuclear receptor subfamily 3 group C member 1): Potency 6.9167 uM; Potency 12.3073 uM
- NFE2L2 (NFE2 like bZIP transcription factor 2): Potency 15.3553 uM; Ratio Potency (uM) 16.5803 uM; Potency 19.3312 uM; Ratio Potency (uM) 19.3312 uM
- ESR1 (estrogen receptor 1): Potency 3.4376 uM; Ratio Potency (uM) 12.7841 uM; Potency 13.8006 uM; Potency 17.2289 uM
- NR1H4 (nuclear receptor subfamily 1 group H member 4)
- HSPB1 (heat shock protein family B (small) member 1): Ratio Potency (uM) 50.8819 uM
- PPARG (peroxisome proliferator activated receptor gamma)

Compound: Tetrachlorodian
